PRR12 (proline rich 12)
Homo sapiens, ChEA3 tissue library, innate immunity

Content: genes co-expressed with the factor in samples of this tissue

Co-expressed genes (299):
CIC, RNF44, KMT2D, PHF12, SRCAP, SETD1A, ARID1A, ATXN2L, MGRN1, SAMD10, RP11-274B21.2, EP400, POM121, HNRNPUL1, NBEAL1, TNRC18, U2AF2, BRD4, ERF, NFIC, PRRC2A, RP11-206L10.2, POM121C, HCFC1, KMT2B,
MTATP6P1, SETD1B, SPEN, MAZ, MBD6, MEN1, CICP16, RP11-384K6.6, LENG8, ZNF609, MZF1, RP11-291L22.9, FOXP4, SNAPC4, AC009065.1, POLR2J3, TBC1D10B, PBX2, FBRSL1, SRRM2, GS1-184P14.2, MT-ND4, KCTD13, CNOT3, CMTM1,
EIF2AK1, MED12, MPZ, FBXL19, CIZ1, PPP1R9B, DGKZ, FAM157A, GTF2IP12, AHDC1, MT-ND2, MTND2P28, ARAP3, PVRIG2P, SPDYE5, RP11-259G18.2, RNF214, ZBTB7B, OR7E94P, ISL2, TRERF1, ATXN2, MT-ND1, GATAD2B, AL589743.1,
SPDYE16, ADGB, LLNLR-304A6.2, OLIG2, FAM193A, TAF6, DUXAP9, ZBTB7A, RUSF1, MAP2K7, KRTAP4-16, SRRM1, GTF2IP20, ZNF213, ZNF384, SSBP3, FOSL1P1, RPS26P6, MT-ND5, CPSF1, MEF2D, TTLL3, TFAP2A, DDX39B, SF3A2,
BAHCC1, RAVER1, PPAN-P2RY11, AL365181.1, SLC35E1, GATAD2A, ELANE, CABIN1, KHSRP, SF1, FBXO46, STRN4, UBALD1, ZMYND8, GSK3A, RPL28, CC2D1A, CTD-2369P2.12, EP300, MTND6P4, GIT1, BAG6, RAB40C, UBAP2L, TRIM8,
ZNF740, RP11-1259L22.2, RBM33, PRRT4, SF3A1, ARHGEF1, SCRIB, GTF2IP13, RP3-521E19.3, CDH24, MROH6, PRTN3, ACTN4, NTNG2, RBM26, CSNK1G2, SPDYE6, CTC-471F3.5, ANO7, SIN3B, FAM193B, LARP1, BICRA, GIGYF1, DAZAP1,
PTPN23, MNT, RAD23A, MBD1, PTX4, MT-CO2, SF3B4, IGF2BP1, AC004057.1, SH2B1, HNRNPA1P68, CCDC88C, TGFB1, NCOR2, PYGO2, PRR14, TAF4, TAF10, MED24, ATP2A3, WIZ, R3HDM2, MID1IP1, NPIPB5, SEC16A,
ZMIZ2, FCF1P7, ATN1, RP11-802O23.4, GRK2, CHAMP1, CREBBP, CICP14, OR7E128P, SERTAD4BP, PRAME, SUMO2P14, UBE4B, PRAM1, NUMBL, ZNF865, FBRS, RP11-619A10.1, RP11-1007J8.1, BRPF1, TRIB1, PROSER3, SPDYE22P, TRIM66, LRCH4,
MARF1, PPP5C, KLF3P1, RP11-96J15.1, LDB1, SMIM43, TSHZ1, GSE1, OLIG1, TRIM33, SRP72, PDP2, DDX11, CHERP, MT-ND6, ANKRD13D, LA16C-431H6.6, CCNI, RFX1, LOXHD1, KNOP1P4, NPIPB11, TCERG1, EPX, WDTC1,
UBE2V1, KDM5C, IGSF10, SH3BP1, NACC1, PTPN7, SYVN1, MAPK8IP3, SLX4, WASH7P, ANKRD13B, CARD8, ZMIZ1, U2SURP, ACR, WDR90, ZYX, SBF1, NPRL3, RP11-267N12.2, RREB1, PABIR2, PRRC2C, PMS2P3, CPSF7,
SLC12A6, FOXK2, CEBPE, HDGF, MT-ATP6, MTCO1P28, NPIPB3, PITPNM1, GPATCH8, RALBP1, ASS1, ZNF512B, SP1, CCDC57, MS4A3, HMGA1, PRDM10, FBXL13, AC021876.4, PDLIM7, AC141586.5, CBL, CHD4, RPL37, DEFA1,
TSC2, CRTC2, RWDD4P2, RP11-299H22.3, TMEM201, CMIP, MDC1, DOCK5, RP11-792A8.1, CRTC1, MYC, SAMD4B, TRAF7, PABPN1, FGFRL1, RP3-405J10.2, CTCF, FASN, RPS17, ATG2A, TMC8, BMS1P1, RP11-379K17.9, BANF1
